Gene list: Microvillus membrane
Species: Homo sapiens
Database: Enrichr library Jensen COMPARTMENTS
Set type: proteins located in a subcellular compartment
Resource: http://compartments.jensenlab.org/

Genes (17):
EZR, PODXL, SCARB1, ITGAV, PROM2, CDHR2, NHERF1, ITGB3, PDPN, CA9, CDHR5, S100P, MUC20, CTNNB1, DPEP1, PROM1, PDZK1
